Organism: Homo sapiens
Source: Harmonizome dataset GeneRIF Biological Term Annotations
Set type: biological term
Association: gene-biological term associations from literature-supported statements describing functions of genes
Measurement: association by literature curation

Genes (7):
- PIBF1 (progesterone immunomodulatory binding factor 1)
- FLT1 (fms related receptor tyrosine kinase 1)
- CD177 (CD177 molecule)
- PGF (placental growth factor)
- IL10 (interleukin 10)
- CETP (cholesteryl ester transfer protein)
- PIGF (phosphatidylinositol glycan anchor biosynthesis class F)

Gene list: threatened
